SG_13 iModulon
Mycobacterium tuberculosis H37Rv, iModulonDB, dataset modulome

Function: Single Gene iModulon 13
Category: Single Gene
Overlap with the known regulon: precision 0%, recall 0%
Method: independent component analysis of an RNA expression compendium
Expression variance explained: 0.13%

Member genes:
- rpmB1 (Rv0105c): 50S ribosomal protein L28 [Translation, ribosomal structure and biogenesis]
- Rv1499: hypothetical protein
- frdC (Rv1554): fumarate reductase membrane anchor subunit [Energy production and conversion]
- Rv2310: excisionase [Transcription]
- Rv3108: hypothetical protein
